Organism: Xenopus tropicalis
Source: Gene Ontology annotations
Aspect: biological process
Evidence codes: ISS sequence or structural similarity

Genes annotated directly (1):
- tcf21 (transcription factor 21): acts upstream of or within, ISS

Further genes annotated to more specific terms (1):
- kif26b (kinesin family member 26B)

GO term: ureteric bud development
The process whose specific outcome is the progression of the ureteric bud over time, from its formation to the mature structure.
Identifier: GO:0001657
Parent terms: is a mesonephric tubule development
Child terms with annotated genes: ureteric bud morphogenesis (2)
